PYCR2
Homo sapiens, Harmonizome dataset Pathway Commons Protein-Protein Interactions

pyrroline-5-carboxylate reductase family, member 2. This gene belongs to the pyrroline-5-carboxylate reductase family. The encoded mitochondrial protein catalyzes the conversion of pyrroline-5-carboxylate to proline, which is the last step in proline biosynthesis. Alternatively spliced transcript variants have been described for this gene. [provided by RefSeq, Nov 2012] (NCBI Entrez Gene Database, 29920)

Link: http://www.ncbi.nlm.nih.gov/gene/29920
Set type: interacting protein
Association: protein-protein associations from low-throughput or high-throughput protein-protein interaction data
Measurement: association by data aggregation

Genes (659):
OAT, RAC1, EPN1, MRM3, ATP5F1C, DHX30, YBX3, HBG1, PCBP2, HADH, SLC7A5, MRPS34, VCL, MYH10, LDHA, NDUFAF3, SHMT2, HADHA, FSCN1, TMX1, ZCCHC3, RPS8, KPNA2, SYNCRIP, LPCAT1,
DIMT1, MSN, H1-5, RCC1, SCFD1, SARS2, SCRIB, COX4I1, POLR2A, LETM1, CDK19, MRPL40, RPL36, HSPA6, CNOT12, CNOT8, MDM2, LONP1, VARS2, RAP2B, HAX1, RAB8A, MRPS9, MRPS18B, LGALS1,
UBE3C, MRPL37, BOLA2, RPS19, TUBA1C, CDK2, YBX1, ERLIN2, DAP3, EMD, CACYBP, TIMM50, NOP58, PHGDH, TTI1, NDUFA9, NDUFS8, DBT, APP, TMED9, MRPS16, CDK5RAP2, MRPS22, MRPL18, GADD45GIP1,
CAPZA1, VCAM1, PIKFYVE, EPHX1, SRP72, SPTLC2, MTRES1, CYB5R3, AGFG1, APMAP, ECI1, RPN1, SEPTIN11, DYNC1H1, MRPL4, FLNA, MRPS23, TARS1, RDH13, PABPC4, MRPL51, IPO7, AKAP11, ACSL4, POLDIP2,
MDH2, TOR1AIP1, IGF2BP1, RAB5C, SUPV3L1, KARS1, MTPAP, TBCD, SNAP29, PI4KA, ACO2, TRIP13, ATP5PB, CNOT9, CCT2, SLIRP, LARP1, MCM6, ATP5F1B, SRI, SLC25A10, ALDH1B1, H2BC11, GPAT4, MON2,
PKM, HNRNPC, VASP, MRM1, RBMX, DHCR7, COPB2, FASTKD1, MRPS10, SLC1A5, HARS2, MCU, VIM, PSMA6, PRORP, MCAT, MED26, MRPL3, NUP188, DDOST, MRPS5, RPL35, HSD17B10, MRPL39, MRPS26,
UQCRC1, NUP93, GAPDH, TUBA1B, HSPE1, POLR2B, ITGA4, ARF1, CAD, CLCC1, MRPL27, FANCD2, MED13L, FAR1, ME2, PUS1, MED14, MRRF, HM13, ATP5MG, SPTLC1, AGPS, IQGAP1, CKB, MRPL10,
CUL3, CPT2, MED16, EEF1B2, GMPS, CLPB, MRPL11, NUP205, ATP2B4, DNAJA1, TRUB2, SCCPDH, PSMC6, DNAJA3, CNOT2, MED4, AGK, RPL18, DHRS7, MTDH, MSI2, MTIF2, THNSL1, COQ8A, PSMD11,
PSMB2, YME1L1, RAB7A, PPP6C, PRKAR2B, ARPC3, EIF3B, MRPS17, DPM1, PMPCB, SERBP1, CCNC, SNU13, AIFM1, NAA15, RPUSD3, RAB4A, MRPS30, UPF1, DNAJA2, ANXA2, RAB5B, PSMB6, VAC14, ERAL1,
MCCC2, MRPL44, SLC25A3, CCT5, ACSL3, XPO5, MED17, ACSL1, ATP2A2, MRPL41, MRPS35, SDHA, FAF2, MCM2, OSBPL8, ESYT1, GRSF1, VDAC3, HNRNPDL, ACOT9, YTHDF2, SLC25A18, CLPTM1, MRPS31, RPL17,
MRPS27, SEC31A, CCT8, TUBB8, FERMT3, SNRNP70, GDPD1, RPS25, PTPN11, ARAP1, PABPC1, TAF1, CNOT10, SUMO2, MED8, HSPA9, RTN4, ALDH3A2, ALDH18A1, KRT10, STOML2, RPS2, PRDX5, SCO2, DYNC1I2,
NDUFA13, HACD3, HECTD1, MRPS25, AKAP7, IGF2BP3, SRP68, TM9SF4, AFG3L2, MRPL24, NDUFS3, YARS2, GLRX3, FASN, MRPL15, RPL27A, RALY, ARFGEF1, MRPL46, MRPL2, MED9, RAB2A, RPS3, ETFA, RPL13A,
PGAM5, NDUFS1, MMUT, SFXN1, ARFGEF2, CDK1, ATAD3A, PPIH, COPA, STIP1, MRPL19, MRPS15, MRPL50, MRPL47, MRPL21, ARL8B, TWNK, TEFM, SLC25A11, FLAD1, MCM4, CSTF1, MTX1, WRNIP1, NSUN4,
MRPS28, FARS2, SLC3A2, HSPA1L, RUVBL1, METTL17, TALDO1, RC3H2, SMC1A, MRPL20, PMPCA, MRPL49, PTPN1, PDIA6, PRKAR1B, KLHDC2, TMLHE, HSD17B4, SLC25A1, AKAP9, DHRS7B, RPS7, PRDX3, PHB1, SNRPA1,
PDCD6, NDUFS2, TUBB4B, ILF3, STT3A, SACM1L, SRPRB, UBC, ILF2, MYH9, HK1, TRAFD1, MOV10, CIP2A, OXA1L, YWHAE, NLRX1, RPL10A, ATR, CNBP, NIPSNAP1, TERF2, CANX, STT3B, SKIL,
PSMD3, BCAP31, MRPS6, MRPL13, FASTKD2, LMAN2, AARS2, ALDH2, MRPS21, ATAD3B, TFAM, MED25, RPL24, YWHAG, PGRMC2, DYNC1LI1, THOC2, RPS24, PDK3, NUP210, RAP1B, ACAT1, UQCRFS1, SPAG5, KRT1,
GNPAT, UNC45A, SLC25A12, DDB1, LDHB, AFDN, TMEM161A, PTCD1, TNPO1, PRKAR1A, AKAP5, HEATR1, NCLN, VAT1, CNOT7, RARS2, MYL12B, DDX20, DDX21, RDH11, KCND3, RC3H1, FLNB, PDE4DIP, DDX6,
MOGS, MRPL12, MED20, TOP1, ACTN4, PRDX1, ACADVL, GLUD1, PCCB, MED13, RFC3, MDC1, NOMO1, MCM3, SSBP1, EPS15, PHB2, NDUFV1, ECH1, NOA1, CIC, MDN1, GRPEL1, STAT5B, YWHAB,
MRPL22, AARS1, PARS2, PUSL1, RAB6A, MRPS7, FARSB, ALDOA, IMMT, LYPLA2, MRPL28, IPO5, FDFT1, RPL8, TARS2, MRPL17, DLD, TLN1, SRM, NSDHL, PPP2CA, SEC61A1, ENO1, PPP2R1A, HDHD5,
ALDH1L2, CSNK2B, MTG1, TRAPPC3, GLA, MRPS24, PRKDC, MMAB, MED29, HLA-C, CERS1, MRPL1, TFB1M, GCN1, VDAC1, MRPL48, UBR4, PGRMC1, CNOT3, SMC3, RAD23B, PRMT5, DDX3X, CMBL, HSPD1,
ZYX, MAX, MYC, DNAJB12, ALYREF, SLC2A1, MALSU1, CCT3, MRPL9, STRAP, CALM1, ABCB7, DYNC1LI2, RPL5, ALDH7A1, RPS16, MRPL54, SEC22B, TRAP1, GTPBP10, PSMA3, MED23, VCP, XPO1, YWHAZ,
YWHAQ, TUFM, GOLGA2, NME4, PTGES2, SSRP1, RELA, LMBR1, RPL4, PALM2AKAP2, PRKAR2A, RBFA, MED27, RPUSD4, MRPS14, MED24, ATP5PO, HNRNPM, HNRNPF, MRPL14, GCDH, PDCD10, MYL4, NGRN, EIF6,
AP2S1, SUCLA2, AP2B1, ATP5F1A, MRPL16, CLPX, DHX15, BYSL, RPL14, CSNK1A1L, RACK1, CNOT11, AKAP8L, CPSF7, TRIM28, ANP32B, CPOX, C1QBP, B3GNT1, RAI14, VAPA, HSPA8, PTOV1, ACTB, RPL21,
COMT, PSME3, PRKG1, PRDX4, ESYT2, GTPBP4, MRPL55, CYP51A1, CHCHD1, MYL6, MAPRE1, TFRC, STON2, TOMM70, CHD4, SCAMP3, FKBPL, KPNB1, LRRC59, MRPS18A, PAFAH1B3, HSD17B12, MRPS11, KRT18, POLRMT,
MCC, NPM1, DDX28, PTCD3, RPL38, MRPS2, MRPL43, PSMB1, MRPL58, ACAD9, IPO8, RPL3, RCC1L, CNOT1, AUP1, EIF4A1, AASS, ISCA1, ITGB1, ATP5PD, GNB1, SLC25A4, TUBB, SLC25A5, MACF1,
LRPPRC, CAPZB, CNOT6L, HSPA1B, AP2M1, SLC25A13, MED15, COPB1, RAB11A, UQCRC2, MED12, UBE2N, PPT1, ATP1A1, CORO1C, RAB14, HUWE1, CAPRIN1, NAPA, TRMT10C, PNPT1, GLDC, ATP1B3, TIMM21, IGF2BP2,
TYMS, P4HB, SLC25A6, RUVBL2, RPS18, MRPL32, AKAP1, PSMA5, TBC1D15
